Organism: Homo sapiens
Source: Harmonizome dataset Pathway Commons Protein-Protein Interactions
Set type: interacting protein
Association: protein-protein associations from low-throughput or high-throughput protein-protein interaction data
Measurement: association by data aggregation

Genes (240):
ACOT8, ADRM1, AGK, AKAP8L, ALG1, AP1G1, ASPH, ATP1A1, ATP2A2, ATP5F1A, ATP5F1C, ATP5MF, ATP5MK, ATP5PO, ATXN10, AURKB, BAG2, BSG, CAD, CANX, CCDC85C, CCT2, CCT3, CCT4, CCT5,
CCT6A, CDC42EP1, CDIPT, CEPT1, CFL1, CHD4, CLN6, CLPP, CLPX, COPA, COPB1, COPG2, COXFA4, CYB5R3, DARS1, DDB1, DDOST, DDX6, DNAJA1, DNAJA2, DNAJA4, DNAJB1, DNAJB11, DPM1, ECPAS,
EIF3B, EIF3H, EIF3I, ELOC, EMD, EPRS1, ERP44, ESYT2, FAF2, FANCI, FAR1, FBXO6, FKBP8, FOXK1, FOXK2, GANAB, GATAD2A, GCDH, GCN1, GLUD1, GTF3C1, GTF3C3, GTF3C5, GTF3C6, HACD3,
HADHA, HAX1, HEATR1, HIGD1A, HNRNPF, HNRNPH1, HNRNPM, HSD17B12, HSPA4, HSPA4L, HSPBP1, HSPH1, HUWE1, HYOU1, IARS1, IFIH1, IMMT, IMPDH2, IPO7, IRS4, KDELR2, KPNA2, LAGE3, LARS1, LETM1,
LYPLAL1, LZTR1, MAD2L1, MAGED1, MAGED2, MAIP1, MARS1, MAT2A, MBD3, MGME1, MICOS13, MLF2, MTA1, MTA2, MTHFD2, NDUFA8, NUCLEOLIN, NUP205, NUP93, OSBPL8, OSGEP, PCBP2, PELO, PGRMC1, PHB1,
PHB2, PI4KA, POLDIP2, POLR2H, PPP2CA, PPP2R5C, PPP2R5E, PPP6C, PPP6R3, PRKDC, PRPF8, PSMC2, PSMC5, PSMD3, RAB1B, RAB7A, RARS1, RBBP7, RCN2, RFC3, RHBDD2, RPL13, RPL18, RPL21, RPL23,
RPL24, RPL29, RPL3, RPL31, RPL5, RPL6, RPL7, RPLP0, RPLP1, RPN1, RPN2, RPS27, RPS7, RUVBL1, RUVBL2, S100A11, SCO2, SDF2L1, SDF4, SDHA, SEC22B, SEC61A1, SEC61B, SF3B3, SLC16A1,
SLC1A5, SLC25A1, SLC25A10, SLC25A11, SLC25A12, SLC25A13, SLC25A19, SLC25A22, SLC25A3, SLC25A33, SLC25A4, SLC25A6, SLC2A1, SLC39A7, SLC3A2, SLC7A5, SMC3, SMC4, SNRPF, SPTLC1, SRPRB, SSR1, SSR3, SSR4, STAT1,
STAT2, STAT3, STIP1, STT3A, STUB1, TARS2, TCP1, TECR, THOC2, TIMM13, TIMM23, TIMM50, TIMMDC1, TMED10, TMEM33, TMPO, TOMM22, TOMM70, TP53, TRAFD1, TRAP1, TRIM28, TUBA1A, TUBA1B, TUBA1C,
TUBB2B, TUBB3, TUBB4A, TUBB4B, TUBB6, UBE2S, USP7, VCP, VDAC1, VIM, WDR6, XPO1, XPO5, XPOT, XRCC6

Set: SLC25A21
solute carrier family 25 (mitochondrial oxoadipate carrier), member 21. SLC25A21 is a homolog of the S. cerevisiae ODC proteins, mitochondrial carriers that transport C5-C7 oxodicarboxylates across inner mitochondrial membranes. One of the species transported by ODC is 2-oxoadipate, a common intermediate in the catabolism of lysine, tryptophan, and hydroxylysine in mammals. Within mitochondria, 2-oxoadipate is converted into acetyl-CoA.[supplied by OMIM, Apr 2004] (NCBI Entrez Gene Database, 89874)
Link: http://www.ncbi.nlm.nih.gov/gene/89874
